Phenotype: dilated respiratory conducting tube
Species: Mus musculus
Database: Mouse Genome Informatics, Mammalian Phenotype annotations of single-gene genotypes
Description: expansion or widening of the lumen of one or more of the tubes of the respiratory system that allow passage of air from the trachea to the alveoli of the lungs
Identifier: MP:0010856
Synonyms: dilated conducting airway; dilated conducting airways; dilated respiratory conducting tubes; enlarged conducting air space; enlarged conducting air spaces; enlarged conducting airway
Parent terms: is a abnormal respiratory conducting tube morphology

Genes whose perturbation gives this phenotype (17):
- Fut8 (fucosyltransferase 8): Fut8<tm1Nta>/Fut8<tm1Nta> PMID:16236725
- Tgfb3 (transforming growth factor, beta 3): Tgfb3<tm1Jhg>/Tgfb3<tm1Jhg> PMID:7493022
- Egfr (epidermal growth factor receptor): Egfr<tm1Rdk>/Egfr<tm1Rdk> PMID:9205141
- Atp7a (ATPase, copper transporting, alpha polypeptide): Atp7a<Mo-blo>/Y PMID:937819
- Gata4 (GATA binding protein 4): Gata4<tm1.2Wtp>/Gata4<+> PMID:17069789
- Git1 (GIT ArfGAP 1): Git1<tm1Bcb>/Git1<tm1Bcb> PMID:19273721
- Nkx2-1 (NK2 homeobox 1): Nkx2-1<tm1Jaw>/Nkx2-1<tm1Jaw> PMID:12829717
- Mmp14 (matrix metallopeptidase 14 (membrane-inserted)): Mmp14<tm1Hbh>/Mmp14<tm1Hbh> PMID:15739229
- Loxl1 (lysyl oxidase-like 1): Loxl1<tm1Tili>/Loxl1<tm1Tili> PMID:14745449
- Npas3 (neuronal PAS domain protein 3): Npas3<tm1Mesu>/Npas3<tm1Mesu> PMID:19581591
- Adam17 (a disintegrin and metallopeptidase domain 17): Adam17<tm1Imx>/Adam17<tm1Imx> PMID:11254358
- Msn (moesin): Msn<tm1Sts>/Y PMID:18658275
- Tcf21 (transcription factor 21): Tcf21<tm1Jrt>/Tcf21<tm1Jrt> PMID:10572052
- Lox (lysyl oxidase): Lox<tm1Soin>/Lox<tm1Soin> PMID:16192629
- Itga8 (integrin alpha 8): Itga8<tm1Lfr>/Itga8<tm1Lfr> PMID:19769957
- Tgfb2 (transforming growth factor, beta 2): Tgfb2<tm1Doe>/Tgfb2<tm1Doe> PMID:9217007
- Rab38 (RAB38, member RAS oncogene family): Rab38<cht>/Rab38<cht> PMID:18832574
